Hypnea cervicornis: curated Gene Ontology annotations
Source: UniProt-GOA
Evidence codes: IDA direct assay

carbohydrate binding (molecular function, GO:0030246)
- P84870 (Lectin-1): enables, IDA PMID:16046632
